Transcription factor: ZNF276 (zinc finger protein 276)
Species: Homo sapiens
Database: ChEA3 tissue library, muscle
Content: genes co-expressed with the factor in samples of this tissue

Co-expressed genes (300):
NBEAL2, PILRB, INTS11, RTEL1-TNFRSF6B, GIGYF1, MAN2C1, TUBGCP6, MYO15B, EXD3, KMT2B, SYMPK, ARHGAP27, DMAP1, ATG16L2, MAU2, DGKZ, KAT2A, WASH6P, ZNF692, NPIPB3, CLASRP, WASH2P, KLHDC4, SHANK3, ATG2A,
SAFB2, LY6G5B, FBRSL1, FCSK, ENGASE, DDX51, RASGRP2, SRRM2, GGA3, SH3BP2, CROCC, PRPF40B, FAM193B, NPIPA1, ADCY4, PNPLA7, MBD6, ZNF783, RP11-231C14.4, KMT2D, ECHDC2, RANBP10, AC255361.1, ASPSCR1, PHYKPL,
LGI4, PER1, TJAP1, JMJD7-PLA2G4B, ZNF335, MLLT6, CYTH1, RP11-206L10.2, SOX13, POLM, GGA1, TAF1C, BRF1, NEIL1, TSC2, RAPGEF3, TNK2, RAPGEFL1, KAT8, NPIPB5, C1orf162, TRPM4, ILKAP, DNM2, ALS2CL,
ATXN7L2, LENG8, MLXIP, SH2B1, UBXN11, USP36, HSF4, ARHGEF15, TMEM94, ANO8, AC093838.4, ANAPC2, NSUN5P1, FLYWCH1, SLC29A2, PKD1P6, DENND4B, PRR12, EGFL8, SEC31B, NOTCH4, WNK2, UBAP1L, SLC17A7, TMEM63A,
SPEG, SCARF1, HEXD, CC2D1A, DUS1L, INTS1, KDM2A, RERE, PHF2, RGL4, IGHMBP2, ELL, MRPS25, SRCAP, PLEKHH3, INPP5D, TPCN1, BCL6, SFSWAP, CLUH, APBB3, SETD1B, CSAD, MIB2, OSBPL7,
AFG3L1P, CICP14, PKD1, CASKIN2, NCOR2, PELP1, NFIC, PPP6R2, MEF2D, MCF2L, MECP2, ABTB1, ULK3, DENND3, BRD1, WASH5P, NOXA1, TRAPPC12, APOBR, IQSEC1, PITPNM2, UPK3BL1, ULK1, AGAP6, LRCH4,
FGR, SLC27A1, SPI1, TSNARE1, MTG2, MYH14, MADD, RPTOR, SIN3B, DPH1, AP000347.2, QTRT1, SLC9A8, RALGDS, ZNF592, HOOK2, MAST2, SUN1, FGD3, KCNT1, H1-9P, CCDC97, HCLS1, CAMTA2, STAG3L3,
MZF1, AGAP2, POLRMT, PKD1P1, SH2D3C, SLC2A11, TYK2, CBFA2T3, TRIP10, MED24, SLC25A37, BTNL9, RASA4, MKNK1, STAG3L5P, UNC13D, PACS2, CAMK2B, AHDC1, UCKL1, EHBP1L1, RPAP1, CDH23, TLE2, BICRA,
ACAP3, WASH3P, SBK1, TDRD10, MAN2A2, RP11-514P8.6, MAP3K11, ZNF767P, IL3RA, MLXIPL, TAFAZZIN, RP11-274B21.3, SIK3, GTF2IP20, SCRIB, MYO18A, GBX1, KDM6B, PKDCC, ZDHHC11B, MYBBP1A, D2HGDH, ALOX5, CORO6, MAP7D1,
STAT5B, CELSR2, FOXRED1, MUC6, TRPM2, PLA2G4B, SPG7, AKT2, MGRN1, RFX1, PPIL2, GRK2, YJU2B, TPSB2, ADCK1, PCIF1, NPEPL1, MOB3C, PHKA2, NFATC1, RGL2, NFATC2IP, RILPL1, PGS1, RP11-949J7.8,
DAB2IP, P2RY8, DOCK6, TMEM201, FAAH, SNRNP70, TSPOAP1, FHIP1B, SPTBN4, HDAC6, ROBO4, TBC1D17, TOM1, CLCN1, PDE4A, ADAMTSL4, UBE2O, TMEM120B, RUBCN, DGCR8, PLA2G6, EPS15L1, RBM33, ITGAX, DGAT1,
CD93, SELENOO, FLII, POLR3E, NFATC2, USP19, MYH7B, PIK3R5, NCF4, CYTH4, MUS81, CREBBP, URGCP, KANK3, MYO1G, RNF123, CNKSR1, MAP2K7, CES3, TMEM8B, EME2, FHOD1, DIPK2B, TFEB, LCP2
